Organism: Homo sapiens
Source: Harmonizome dataset Pathway Commons Protein-Protein Interactions
Set type: interacting protein
Association: protein-protein associations from low-throughput or high-throughput protein-protein interaction data
Measurement: association by data aggregation

Genes (630):
AAK1, ABCD3, ABL1, ABL2, ACACA, ACOT8, ACOX1, ACOX3, ACTA1, ACTB, ACTL6A, ACTN4, ACVR1, ACVR1B, ACVR2B, ADAM28, ADCK1, ADK, AFF4, AGRN, AHNAK, AIMP1, AIMP2, ALB, ALDH3A2,
ALDOA, ALPK3, ALYREF, ANAPC5, ANAPC7, ANP32A, ANXA1, ANXA2, AP2A1, AP2B1, AP2M1, APOB, ARAF, ARFGEF2, ARG1, ARHGEF2, ASAH1, ATAD3B, ATF2, ATP2A2, ATP5F1A, ATP5F1B, ATP5F1C, AURKA, AURKB,
AZI2, BCAP31, BCR, BMP2K, BMPR1A, BRAF, BRD3, BRD4, BTK, C2CD5, CAB39, CAD, CALCOCO2, CALR, CAMK1D, CAMK2B, CAMK2D, CAMK2G, CAMKK2, CAPRIN1, CAT, CAVIN1, CCDC88A, CCNH, CCNT1,
CCT2, CCT3, CCT4, CCT6A, CCT7, CDC42, CDC5L, CDK1, CDK12, CDK13, CDK2, CDK3, CDK5, CDK7, CDK9, CHLSN, CHMP2A, CKAP4, CLK1, CLTC, COL8A1, COPA, COPB1, COPB2, COPE,
COQ8A, CSE1L, CSK, CSNK1A1, CSNK1D, CSNK1E, CSNK1G3, CSNK2A1, CSNK2A2, CSNK2B, CYFIP1, CYFIP2, DARS1, DCAF7, DCD, DCK, DCTPP1, DDB1, DDOST, DDR1, DDX20, DDX21, DDX5, DHX15, DHX9,
DLAT, DLST, DNAJC10, DNAJC13, DOCK7, DOK1, DOK2, DSC1, DSG1, DSP, DST, DYNC1H1, DYNC1I2, DYNC1LI1, DYNC1LI2, DYNLL1, DYRK1A, ECPAS, EEA1, EEF1D, EEF1G, EEF2, EFTUD2, EGFR, EIF2AK1,
EIF2AK4, EIF3A, EIF3B, EIF3C, EIF3D, EIF3E, EIF3F, EIF3G, EIF3H, EIF3I, EIF3J, EIF3L, EIF4G1, ELAVL1, ENO1, EPHA7, EPHB1, EPHB2, EPHB4, EPPK1, EPRS1, EWSR1, EXOSC10, EZR, FAM120A,
FASN, FBXO22, FER, FGFR1, FLG2, FLII, FLNA, FLNB, FRYL, FUS, FYN, G3BP1, GAK, GANAB, GAPDH, GAPVD1, GCN1, GEMIN4, GEMIN5, GFPT1, GNL3, GOLGA2, GOLGB1, GPRC5A, GRAMD1A,
GRWD1, GSK3A, GSK3B, GSN, GTF2I, GYS1, H1-1, H4C6, HACD3, HCK, HDAC1, HDAC6, HEBP1, HGS, HIPK1, HMGB1, HNRNPA1, HNRNPA2B1, HNRNPA3, HNRNPAB, HNRNPC, HNRNPD, HNRNPDL, HNRNPF, HNRNPH1,
HNRNPK, HNRNPL, HNRNPM, HNRNPR, HNRNPU, HNRNPUL1, HNRNPUL2, HPS6, HRNR, HSD17B4, HSP90AA1, HSP90AB1, HSP90B1, HSPA1B, HSPA4, HSPA5, HSPA8, HSPA9, HSPB1, HSPD1, HSPH1, HTATSF1, IARS1, IDS, IGF2BP1,
IGF2BP3, IKBKE, ILF2, ILF3, INPPL1, IPO7, IQGAP1, ITGB4, JAK1, JAK2, JUP, KARS1, KCTD20, KIF23, KIT, KLB, KPNB1, KRT1, KRT10, KRT13, KRT14, KRT15, KRT16, KRT17, KRT18,
KRT19, KRT2, KRT4, KRT5, KRT6A, KRT6B, KRT7, KRT73, KRT77, KRT78, KRT8, KRT80, KRT9, KTN1, LAMB2, LARP1, LARP4B, LARS1, LGALS3BP, LIMA1, LIMK1, LIMK2, LMNA, LSM14A, LYN,
LYZ, MAP1B, MAP2, MAP2K2, MAP3K11, MAP3K2, MAP3K3, MAP3K4, MAP4, MAP4K2, MAP4K5, MAPK1, MAPK10, MAPK14, MAPK3, MAPK6, MAPK8, MAPK9, MAPT, MARK1, MARK2, MARK3, MARS1, MATR3, MDN1,
MELK, MET, MLEC, MLLT1, MNAT1, MRE11, MSH6, MTCL2, MTREX, MVP, MYBBP1A, MYH10, MYH9, MYL6, MYO18A, NAP1L1, NAT10, NCK2, NEDD4, NEK11, NEK9, NIP7, NLK, NONO, NOP2,
NPM1, NQO2, NSUN2, NTRK1, NUAK1, NUCLEOLIN, NUMA1, ODF2, PABPC1, PABPC4, PAK4, PARD3, PARD6A, PARD6B, PARD6G, PDE4A, PDHA1, PDHB, PDIA4, PDPK1, PFKP, PHB1, PIGK, PIM1, PIP4K2C,
PKM, PKMYT1, PKN1, PKN2, PKN3, PLEC, PLK4, PNMA1, PNMA2, POLR1A, POLR1C, PPIA, PPL, PPP2CB, PPP2R1A, PRDX1, PRKAA1, PRKAA2, PRKAB1, PRKAB2, PRKACA, PRKAG1, PRKAG2, PRKCA, PRKCB,
PRKCD, PRKCG, PRKCI, PRKCQ, PRKCSH, PRKD2, PRKDC, PRMT1, PRNP, PRPF19, PRPF4, PRPF6, PRPF8, PSMA2, PSMA4, PSMA6, PSMA7, PSMB1, PSMB4, PSMC1, PSMC2, PSMC3, PSMC4, PSMC5, PSMC6,
PSMD1, PSMD11, PSMD12, PSMD13, PSMD2, PSMD3, PSMD4, PTBP1, PTK2, PTK2B, PTPN18, PUF60, QARS, RACK1, RAD50, RAN, RANBP2, RANGAP1, RARS1, RASSF8, RBBP7, RBMX, RIPK2, RNF41, RPL10,
RPL10A, RPL11, RPL12, RPL13, RPL13A, RPL14, RPL15, RPL17, RPL18, RPL18A, RPL19, RPL22, RPL23, RPL23A, RPL24, RPL27, RPL27A, RPL3, RPL30, RPL31, RPL35A, RPL37A, RPL4, RPL5, RPL6,
RPL7, RPL7A, RPL8, RPLP0, RPLP1, RPN1, RPN2, RPS10, RPS11, RPS12, RPS13, RPS14, RPS15A, RPS16, RPS18, RPS19, RPS2, RPS20, RPS21, RPS23, RPS24, RPS25, RPS26, RPS27, RPS28,
RPS29, RPS3, RPS3A, RPS4X, RPS5, RPS6, RPS6KA1, RPS6KA2, RPS6KA3, RPS6KA4, RPS6KA6, RPS7, RPS8, RPS9, RPSA, RPTOR, RRBP1, RUVBL1, RUVBL2, S100A8, S100A9, SACK1A, SACK1H, SEC16A, SERBP1,
SERPINB12, SF3A1, SF3B1, SF3B2, SF3B3, SF3B4, SFPQ, SGPL1, SHC1, SIK2, SIK3, SLK, SMARCA4, SMC2, SMC4, SNRNP200, SNRNP40, SNRPA1, SNRPB2, SNRPD2, SNRPD3, SNRPE, SPEG, SPR, SPTAN1,
SPTBN1, SQSTM1, SRC, SRP14, SRP9, SRPK1, SRRM2, SSB, STAU1, STK10, STK11, STK16, STK3, STK33, STK4, STRADA, STRADB, STRAP, SUB1, SURF4, SYK, SYNCRIP, TANK, TAOK1, TAOK3,
TBK1, TBKBP1, TCP1, TEC, TESK2, TFG, TGFBR1, TGM3, THOC2, TMED10, TMED2, TMED9, TMEM94, TMX1, TNFRSF14, TNIK, TNK1, TNK2, TNPO1, TP53BP1, TPR, TRIM28, TTN, TUBA1A, TUBA1B,
TUBA1C, TUBA4A, TUBB, TUBB3, TUBB4B, TUBG1, TYK2, UBA52, UBC, ULK3, UPF1, USP21, USP7, USP9X, UTRN, VCP, WEE1, XPO1, XRCC6, XRN2, YBEY, YBX1, YES1, YWHAB, YWHAE,
YWHAG, YWHAH, YWHAQ, YWHAZ, ZNF326

Gene set: MARK4
MAP/microtubule affinity-regulating kinase 4. This gene encodes a member of the microtubule affinity-regulating kinase family. These protein kinases phosphorylate microtubule-associated proteins and regulate the transition between stable and dynamic microtubules. The encoded protein is associated with the centrosome throughout mitosis and may be involved in cell cycle control. Expression of this gene is a potential marker for cancer, and the encoded protein may also play a role in Alzheimer's disease. Pseudogenes of this gene are located on both the short and long arm of chromosome 3. Alternatively spliced transcript variants encoding multiple isoforms have been observed for this gene. [provided by RefSeq, Dec 2010] (NCBI Entrez Gene Database, 57787)
Link: http://www.ncbi.nlm.nih.gov/gene/57787
